Organism: Homo sapiens
Source: Harmonizome
Significance values for all gene-SNP pairs testing likelihood that SNP affects gene expression

## chr1_46392935_T_G_b38
SNP on Chromosome 1 (Genotype Tissue Expression, rs1984491)
Genes: FA2H

## chr2_132153236_A_G_b38
SNP on Chromosome 2 (Genotype Tissue Expression, rs7606823)
Genes: ANKRD30BL

## chr19_36035807_A_G_b38
SNP on Chromosome 19 (Genotype Tissue Expression, rs57893103)
Genes: WDR62

## chr6_34808849_T_C_b38
SNP on Chromosome 6 (Genotype Tissue Expression, rs6905393)
Genes: BLTP3A

## chr16_20439764_G_T_b38
SNP on Chromosome 16 (Genotype Tissue Expression, rs71374811)
Genes: ACSM5

## chr16_2692732_C_T_b38
SNP on Chromosome 16 (Genotype Tissue Expression, rs9926188)
Genes: KCTD5

## chr4_1347765_A_G_b38
SNP on Chromosome 4 (Genotype Tissue Expression, rs111391498)
Genes: UVSSA

## chr1_32766146_C_G_b38
SNP on Chromosome 1 (Genotype Tissue Expression, rs696624)
Genes: S100PBP

## chr19_49543216_A_C_b38
SNP on Chromosome 19 (Genotype Tissue Expression, rs1129460)
Genes: RCN3

## chr5_140188111_T_G_b38
SNP on Chromosome 5 (Genotype Tissue Expression, rs10037298)
Genes: PFDN1

## chr1_146949974_C_T_b38
SNP on Chromosome 1 (Genotype Tissue Expression, rs783912)
Genes: NBPF12

## chr5_132728609_T_C_b38
SNP on Chromosome 5 (Genotype Tissue Expression, rs2406411)
Genes: KIF3A

## chr17_15552268_C_G_b38
SNP on Chromosome 17 (Genotype Tissue Expression, rs9914680)
Genes: CDRT4

## chr18_79077760_A_G_b38
SNP on Chromosome 18 (Genotype Tissue Expression, rs12456140)
Genes: ATP9B

## chr5_146153364_T_C_b38
SNP on Chromosome 5 (Genotype Tissue Expression, rs17428465)
Genes: LARS1

## chr1_153209639_T_C_b38
SNP on Chromosome 1 (Genotype Tissue Expression, rs11205220)
Genes: PRR9

## chr11_60389634_T_G_b38
SNP on Chromosome 11 (Genotype Tissue Expression, rs2233252)
Genes: MS4A14

## chr19_51270257_C_A_b38
SNP on Chromosome 19 (Genotype Tissue Expression, rs28536511)
Genes: SIGLECL1

## chr1_110413529_T_C_b38
SNP on Chromosome 1 (Genotype Tissue Expression, rs12137466)
Genes: PROK1

## chr2_241771247_T_G_b38
SNP on Chromosome 2 (Genotype Tissue Expression, rs10755057)
Genes: D2HGDH

## chr3_42343977_T_C_b38
SNP on Chromosome 3 (Genotype Tissue Expression, rs35547241)
Genes: RIPK2

## chr16_57123917_TC_T_b38
SNP on Chromosome 16 (Genotype Tissue Expression, rs11344632)
Genes: CPNE2

## chr16_53447510_G_C_b38
SNP on Chromosome 16 (Genotype Tissue Expression, rs9938788)
Genes: RBL2

## chr7_77009855_G_A_b38
SNP on Chromosome 7 (Genotype Tissue Expression, rs147560914)
Genes: SPDYE17

## chr8_56480363_A_G_b38
SNP on Chromosome 8 (Genotype Tissue Expression, rs2670044)
Genes: PENK

## chr6_28445152_T_G_b38
SNP on Chromosome 6 (Genotype Tissue Expression, rs1361387)
Genes: ZSCAN23

## chr10_91145145_C_T_b38
SNP on Chromosome 10 (Genotype Tissue Expression, rs11186454)
Genes: PCGF5

## chr12_11119112_T_C_b38
SNP on Chromosome 12 (Genotype Tissue Expression, rs68186227)
Genes: TAS2R43

## chr10_61500879_C_G_b38
SNP on Chromosome 10 (Genotype Tissue Expression, rs2393842)
Genes: TMEM26

## chr2_113443090_G_A_b38
SNP on Chromosome 2 (Genotype Tissue Expression, rs2984381)
Genes: FOXD4L1


Collection: GTEx eQTL 2025
